microRNA set: SRF
Species: Homo sapiens
Database: miEAA, NPInter mature

microRNAs (46):
hsa-miR-224-3p, hsa-miR-3154, hsa-miR-510-5p, hsa-miR-1292-5p, hsa-miR-4271, hsa-miR-200c-3p, hsa-miR-4318, hsa-miR-579-3p, hsa-miR-23b-3p, hsa-miR-486-3p, hsa-miR-1910-5p, hsa-miR-608, hsa-miR-888-3p, hsa-miR-548c-3p, hsa-miR-142-3p, hsa-miR-5590-3p, hsa-miR-3148, hsa-miR-489-3p, hsa-miR-544b, hsa-miR-200b-3p, hsa-miR-1287-5p, hsa-miR-3175, hsa-miR-4261, hsa-miR-377-3p, hsa-miR-4302,
hsa-miR-616-3p, hsa-miR-639, hsa-miR-1294, hsa-miR-1915-3p, hsa-miR-130a-3p, hsa-miR-424-3p, hsa-miR-497-3p, hsa-miR-603, hsa-miR-331-3p, hsa-miR-548l, hsa-miR-3179, hsa-miR-23a-3p, hsa-miR-154-3p, hsa-miR-324-3p, hsa-miR-181a-2-3p, hsa-miR-21-3p, hsa-miR-429, hsa-miR-498-5p, hsa-miR-3202, hsa-miR-4262, hsa-miR-22-3p
